Organism: Sus scrofa
Source: Gene Ontology annotations
Aspect: cellular component
Evidence codes: IBA biological aspect of ancestor; IEA electronic annotation

Genes annotated directly (4):
- PRC1 (protein regulator of cytokinesis 1): located in, IEA
- KIF20B (kinesin family member 20B): located in, IEA
- PDXP (pyridoxal phosphatase): colocalizes with, IEA
- ALKBH4 (alkB homolog 4, lysine demethylase): is active in, IBA | located in, IEA

Further genes annotated to more specific terms (3):
MYH2, MYH9, RTKN

GO term: contractile ring
A cytoskeletal structure composed of filamentous protein that forms beneath the membrane of many cells or organelles, in the plane of cell or organelle division. Ring contraction is associated with centripetal growth of the membrane that divides the cytoplasm of the two daughter cells or organelles.
Identifier: GO:0070938
Parent terms: is a cellular anatomical structure
Child terms with annotated genes: actomyosin contractile ring (3)
